Organism: Candida albicans SC5314
Source: Gene Ontology annotations
Aspect: molecular function
Evidence codes: IEA electronic annotation

Genes annotated directly (2):
- RPD31 (histone deacetylase): enables, IEA
- HST1 (histone deacetylase): enables, IEA

GO term: histone H4K16 deacetylase activity, hydrolytic mechanism
Catalysis of the reaction: histone H4 N6-acetyl-L-lysine (position 16) + H2O = histone H4 L-lysine (position 16) + acetate. This reaction represents the removal of an acetyl group from lysine at position 16 of the histone H4 protein.
Identifier: GO:0034739
Synonyms: histone deacetylase activity (H4-K16 specific); histone H4-K16 deacetylase activity
Parent terms: is a histone H4K deacetylase activity; is a histone deacetylase activity, hydrolytic mechanism
